# adenine binding

Organism: Gallus gallus
Source: Gene Ontology annotations
Aspect: molecular function
Evidence codes: IBA biological aspect of ancestor; IEA electronic annotation

Binding to adenine, a purine base.

Genes annotated directly (1):
- APRT (adenine phosphoribosyltransferase): enables, IBA; IEA

Identifier: GO:0002055
Synonyms: 6-aminopurine binding
Parent terms: is a purine nucleobase binding
